BHLHA9 (basic helix-loop-helix family member a9)
Homo sapiens, ChEA3 tissue library, hematopoietic

Content: genes co-expressed with the factor in samples of this tissue

Co-expressed genes (300):
RP11-182J1.11, OR5BM1P, RP11-502M1.1, SMUG1P1, RP11-408E5.6, ARAFP2, AC006133.3, CRPP1, RP11-809F4.4, LLNLF-136C3.1, DUX4L1, DUX4L2, DUX4L3, DUX4L5, DUX4L6, PRAMEF28P, RP5-1014O16.9, RP11-192I24.1, SNRPCP18, RP11-5P18.11, AC005034.2, MRPS16P3, MICC, RP11-292I17.1, RP11-1292F20.1,
SLC25A1P2, PLA2G12AP2, GS1-388B5.6, RP11-153F5.2, AC006335.10, CT47A6, RP11-485B17.12, RP11-568A7.1, IGHVII-62-1, RP11-105L10.1, AC087651.1, RP11-17E15.1, RP11-529J17.5, AC005042.1, AC006499.9, AC007322.5, AC008622.1, AC008641.1, AC011380.1, AC012363.1, AC016734.1, AC018902.1, AC022210.1, AC026449.1, AC055866.1,
AC069499.1, AC073130.2, AC091304.1, AC098784.1, AC104581.1, AC105009.1, AC126407.1, AL049872.1, AL138751.1, AL158839.1, AL356135.1, AP001888.1, CR759815.1, CR847794.1, CT476828.15, CT476828.7, CT476828.8, CTD-2031P19.4, GU182354.5, GU182358.3, HCG19P, IGHD1-1, IGHD1-14, IGHD1-20, IGHD1-26,
IGHD1-7, IGHD1OR15-1A, IGHD1OR15-1B, IGHD2-21, IGHD4-11, IGHD4-17, IGHD4-23, IGHD4-4, IGHD4OR15-4A, IGHD4OR15-4B, IGHD5-12, IGHD5-18, IGHD5-24, IGHD5-5, IGHD5OR15-5A, IGHD5OR15-5B, IGHD6-13, IGHD6-19, IGHD6-25, IGHD6-6, IGHD7-27, IGHV1OR16-2, IGHVIII-22-2, KRT18P53, NMTRS-TGA3-1,
RP1-66C13.2, RP11-145M9.2, RP11-157B13.10, RP11-23E10.5, RP11-324E6.8, RP11-395E19.5, RP11-432M8.4, RP11-435I10.6, RP11-467N20.8, RP11-552E4.4, RP6-166C19.17, RP6-166C19.18, RP6-166C19.20, RP6-166C19.23, RPL41P5, TRBD1, TRDD1, TRDD2, TRDD3, TSPY16P, USP9YP22, USP9YP24, WI2-1043J20.1, GS1-388B5.8, FXYD6P3,
RP11-627K11.5, RP11-483E23.12, RP11-536P16.11, TSPY21P, CH17-184J24.5, AC087499.8, AC063956.1, AC063956.2, CTD-2057D4.2, RP11-507A3.1, RP13-177J6.1, RP13-177J6.2, TRAPPC2P9, ELOCP13, CTD-2579N5.4, RP1-37N7.7, TSPY18P, TSPY19P, RP11-42I10.3, KSR1P1, AC137527.2, RP5-1193P9.2, KRTAP9-11P, CYP3A137P, DUX4L12,
GU182354.3, CH17-223I5.7, AC010154.2, RP4-608O15.3, KRTAP5-14P, RP11-790L1.3, RP11-1236K1.11, AL135842.1, RPS27AP14, RP11-492L8.1, AP000351.4, CTB-147N14.7, REXO1L4P, RP6-166C19.12, RP6-166C19.13, RP6-166C19.15, RP6-166C19.16, RP6-166C19.19, RP6-166C19.21, RP1-107N3.2, RP1-202I21.3, OR13Z1P, RP11-564H18.1, RP11-932O9.3, AGPAT5P1,
AC007557.5, RP11-160K17.1, RP11-373F14.2, RP1-232L24.5, GU182353.5, GU182355.5, ELOCP5, RP11-657G5.2, RP11-167H9.1, AC009947.2, RP5-901A4.5, RP11-1437A8.7, RP11-23E10.7, RP1-138A5.2, ELOCP4, RP11-726G23.8, RBM22P7, CTD-2194M22.1, RP11-700E23.3, USP9YP8, GU182352.6, RP1-209B9.2, RP11-144A16.4, RP11-75A5.1, AC004386.3,
RP11-450H5.4, RP11-521D12.4, RP4-667H12.4, RP11-475F14.1, WBP1LP5, OR9G2P, RP11-232A1.2, CTC-457E21.7, RP11-14J16.1, RP11-468N14.8, AC007274.5, AC009518.3, RP3-393B19.1, MTCO3P46, RP11-148O7.2, TRIM60P10Y, OR7A18P, RP11-121C1.1, RP13-359K18.1, RCC2P2, AC006445.1, RP11-37O16.8, ELOCP17, TAAR7P, ELOCP10,
ELOCP34, IGHVIII-25-1, MRPS17P3, MTND5P22, AC009121.1, ELOCP11, ELOCP16, HLA-DQB3, HMGN1P34, CTD-2331H12.9, RP11-510N19.3, RP5-1021I20.7, RP11-484M3.5, DEFB117, AC007274.2, IGHD2OR15-2A, IGHD2OR15-2B, RP13-34L8.8, HLA-N, RP11-295P22.3, RP11-366N18.2, TSPY24P, CTC-233O10.1, MTND1P1, HSPE1P24,
CH17-184J24.3, CH17-184J24.4, CH17-220P3.1, CH17-220P3.2, CH17-220P3.3, IGKV3-34, REXO1L9P, AL133475.1, RP11-80F22.16, VN1R70P, AC006390.4, RP11-380I20.2, RP11-1437A8.2, MEF2AP1, ARL5AP1, RP11-216P16.4, RP11-147B8.3, RP11-575N15.1, REXO1L5P, GAPDHP53, RP4-655L22.5, RP11-278L15.4, OR4X7P, RP11-163O19.3, MTND4LP3,
AC073465.2, RP11-370P15.1, RP3-380C13.2, OR5AQ1P, RP1-302D9.5, RP11-468N14.7, RP11-468N14.3, FGFR3P1, RP4-562D20.2, NDUFA5P7, AC053503.2, KRTAP20-1, AC010655.1, IGHVIII-5-1, RBMY2XP, RP11-114H7.3, LCE3B, RP11-1J4.1, CYP2C59P, RP11-598F17.2, RP1-300I2.3, RP5-1025A1.2, RP11-111N20.4, TEX28P1, TEX28P2
